anaphase-promoting complex binding
Mus musculus, Gene Ontology annotations

Binding to an anaphase-promoting complex. A ubiquitin ligase complex that degrades mitotic cyclins and anaphase inhibitory protein, thereby triggering sister chromatid separation and exit from mitosis.

Identifier: GO:0010997
Synonyms: APC binding
Parent terms: is a protein-containing complex binding
Aspect: molecular function
Evidence codes: IBA biological aspect of ancestor; IEA electronic annotation; ISO sequence orthology; ISS sequence or structural similarity

Genes annotated directly (9):
- Ccnf (cyclin F): enables, IEA; ISO
- Cdc20 (cell division cycle 20): enables, IEA; IBA; ISO
- Cdc20b (cell division cycle 20B): enables, IEA; IBA
- Clspn (claspin): enables, IBA; IEA; ISO
- Fbxo5 (F-box protein 5): enables, ISS; IEA; ISO
- Fzr1 (fizzy and cell division cycle 20 related 1): enables, IEA; IBA
- Plk1 (polo like kinase 1): enables, IEA; ISO
- Pten (phosphatase and tensin homolog): enables, ISO
- Ube2s (ubiquitin-conjugating enzyme E2S): enables, ISO
